# Galectins (LGALS)

Organism: Homo sapiens
Source: HGNC gene groups

The LGALS genes encode soluble lectins that are referred to as the galectins, galactoside-binding lectins or S-type lectins.

Members (15):
- LGALS2 (galectin 2)
- LGALS14 (galectin 14)
- LGALS16 (galectin 16)
- LGALS9C (galectin 9C)
- LGALS7 (galectin 7)
- LGALS4 (galectin 4)
- LGALS9 (galectin 9)
- LGALS7B (galectin 7B)
- LGALS1 (galectin 1)
- LGALS9B (galectin 9B)
- LGALS3 (galectin 3)
- LGALS12 (galectin 12)
- LGALS13 (galectin 13)
- CLC (Charcot-Leyden crystal galectin)
- LGALS8 (galectin 8)

Identifier: HGNC group 629
